PMC8649724-Table 4.xlsx-DOWN-Gene Names
Homo sapiens, Enrichr library Rummagene signatures

Study: PMC8649724
Set type: gene sets mined from supplementary tables of open-access papers
Resource: https://rummagene.com/

Labelled down (371):
AARS1, AASS, ABCF3, ABL2, ABLIM1, ACAD10, ACO1, ACSF2, ACSL4, ACSL5, ACSS3, ADA, ADARB1, AFAP1, AK3, AKR1A1, AKR1B1, AKR1D1, AKR7A2, AKR7A3, AKR7L, ALAD, ALDH1L2, ALDH2, ALDH5A1,
ALDH6A1, ALG9, ALS2, ANGEL1, ANXA1, ANXA11, ANXA4, ANXA6, ANXA7, AP2A2, AP2S1, APEH, APLF, APOL6, ARAF, ARFGAP2, ARHGEF1, ARHGEF2, ARHGEF6, ARIH2, ASAP1, ASNS, ASPH, ASS1, ATG101,
ATG7, ATP1A3, AUH, BABAM2, BRD3, BTAF1, C2CD5, C3, CA9, CALB2, CAMK2B, CAMK2G, CAPG, CAPN1, CARM1, CARS1, CCDC127, CCDC50, CCDC85B, CCDC88A, CCDC90B, CCS, CD9, CDC42BPB, CDH13,
CDKN1A, CELF2, CHEK2, CHUK, CNDP2, CNN3, COG1, COG7, COG8, CPNE1, CPNE8, CPPED1, CRK, CRLF3, CRYZL1, CTBP1, CUL7, DCPS, DDAH2, DDO, DGKA, DHX40, DMWD, DNM1, DNM2,
DPP3, DPY19L3, DPYSL3, DRC11L, E2F4, ECH1, EDEM3, EHD2, EIF2AK4, EIF4A2, EIPR1, EPM2AIP1, EPN1, EVI5L, EXOC7, EYA4, FADS2, FAHD2A, FAHD2B, FAM114A1, FAM219B, FASN, FCHSD1, FHL1, FHL3,
FILIP1L, FRYL, FSCN1, G6PD, GALE, GALK1, GBE1, GBP1, GBP2, GBP3, GDPD1, GFUS, GIT1, GLB1, GLCE, GLIPR2, GLO1, GMIP, GOPC, GOSR1, GOT1, GPI, GPRC5C, GRIPAP1, GSDME,
H6PD, HBP1, HDDC2, HDLBP, HEBP2, HECW1, HGSNAT, HOOK2, HSD17B8, HSPG2, HTT, IDH1, IDUA, IFT74, IGBP1, IGBP1C, IGF2BP2, IGF2BP3, IKBKB, IKBKG, IL18R1, IRAK4, IRS1, IST1, ITGA11,
ITGA7, ITM2C, JAM2, KCTD4, KHDC4, KPTN, KRT18, L3HYPDH, LAMA5, LAMB2, LAMTOR4, LARP6, LDHA, LDHD, LLGL1, LOXL1, LPIN1, MAP2K2, MAP2K3, MAP4K5, MAPK7, MAPKAP1, MBTPS1, MEAF6, MED19,
MEGF8, MICAL1, MON2, MPP1, MRI1, MSMO1, MSN, MVD, MVK, MYO1D, NADSYN1, NAMPT, NBEA, NCKIPSD, NDUFB7, NELFCD, NFKB2, NHERF1, NINJ1, NMD3, NOTO, NQO1, NRBF2, NT5E, NUBP1,
NUBPL, OAS2, OLFML2A, OTUB1, OTUD3, PAPPA, PAPSS2, PCYT2, PDGFRB, PEX1, PFKFB4, PFKL, PFN2, PGM3, PHGDH, PHOSPHO1, PICALM, PID1, PIK3R2, PIP5K1C, PLCD1, PLEKHA5, PLIN3, PLXNB3, PM20D2,
PML, PNPLA2, PPCS, PPP6R1, PRDX5, PRKAB2, PRKCA, PRRC1, PSAT1, PSME1, PSME2, PTGS2, PYCR1, PYGL, QPRT, RAB24, RANBP3, RAPGEF2, RAPH1, RBCK1, RBL2, RCBTB1, RCHY1, RDH5, RGP1,
RNF6, RNPEP, RO60, RRAS, RRAS2, RSRC2, RUFY1, RYR3, S100A11, S100A13, S100A6, SCRN2, SCRN3, SEC23A, SEC24A, SEPTIN10, SEPTIN7, SERPINB7, SH3BGRL, SH3GLB1, SH3GLB2, SIAE, SIRT4, SLC22A23, SLC25A1,
SLC27A1, SMAD2, SMS, SNX18, SNX6, SOD2, SORT1, SPATA20, SRI, SRR, SSC5D, SSH3, STARD13, STX1B, SYNJ2, TAB1, TAF5L, TAGLN3, TALDO1, TAMM41, TAOK1, TBC1D25, TBC1D9B, TBCA, TBK1,
TGFB2, TGM2, TIPRL, TNFAIP2, TNS2, TNS3, TPI1, TPM1, TPP1, TRAF1, TRIM16, TRIM16L, TRIM21, TRIM27, TRIM38, TSLIG3B, TSPAN13, TTC19, TTC9C, TTN, TWSG1, UBA1, UBA3, UBN1, UBR3,
UBXN6, URGCP, USP11, USP5, VAT1L, VCL, VEPH1, VIPAS39, VPS13D, VPS35L, VPS9D1, VSIR, WDFY2, WDR24, WDR44, WDTC1, YPEL5, ZC3H6, ZDHHC17, ZMAT3, ZSCAN26
